positive regulation of toll-like receptor 2 signaling pathway
Macaca mulatta, Gene Ontology annotations

Any process that activates or increases the frequency, rate, or extent of toll-like receptor 2 signaling pathway.

Identifier: GO:0034137
Synonyms: positive regulation of TLR2 signaling pathway; positive regulation of toll-like receptor 2 signalling pathway
Parent terms: is a regulation of toll-like receptor 2 signaling pathway; is a positive regulation of pattern recognition receptor signaling pathway
Regulates: positively regulates toll-like receptor 2 signaling pathway
Aspect: biological process
Evidence codes: IEA electronic annotation

Genes annotated directly: involved in, IEA (6):
- CYBA (cytochrome b-245 alpha chain)
- F2RL1 (F2R like trypsin receptor 1)
- TLR1 (toll like receptor 1)
- MFHAS1 (multifunctional ROCO family signaling regulator 1)
- TIRAP (TIR domain containing adaptor protein)
- PJA2 (praja ring finger ubiquitin ligase 2)
